# regulation of humoral immune response

Organism: Xenopus tropicalis
Source: Gene Ontology annotations
Aspect: biological process
Evidence codes: ISS sequence or structural similarity

Any process that modulates the frequency, rate, or extent of a humoral immune response.

Genes annotated directly (1):
- spns2 (spinster homolog 2): acts upstream of or within, ISS

Further genes annotated to more specific terms (26):
- XB5892895 (uncharacterized XB5892895)
- XB5953580 (uncharacterized XB5953580)
- LOC116411481 (fucolectin-3-like)
- LOC733712 (novel protein similar to X-epilectin)
- ptx (pentraxin)
- XB5899797 (novel protein similar to X-epilectin)
- LOC116411568 (pentraxin fusion protein-like)
- XB5899551 (uncharacterized XB5899551)
- fucolectin-e (epidermal fucolectin)
- susd4 (sushi domain containing 4)
- XB5767169 (novel protein similar to X-epilectin)
- LOC100493885 (fucolectin like 3)
- LOC116410804 (fucolectin like 1)
- fucol-e.2 (fucolectin-e, gene 2)
- LOC101733552 (fucolectin-4-like)
- XB5774338 (uncharacterized XB5774338)
- XB5842389 (uncharacterized XB5842389)
- acod1la (aconitate decarboxylase 1 like gene a [provisional])
- LOC100493719 (fucolectin-4)
- acod1 (aconitate decarboxylase 1)
- LOC100498436 (uncharacterized LOC100498436)
- LOC116411514 (fucolectin-1-like)
- acod1lb (aconitate decarboxylase 1 like gene b)
- LOC100490049 (uncharacterized LOC100490049)
- LOC733482 (novel protein similar to fucolectin)
- LOC105947605 (pentraxin fusion protein)

Identifier: GO:0002920
Parent terms: is a regulation of immune response
Regulates: regulates humoral immune response
Child terms with annotated genes: regulation of antimicrobial humoral response (3); positive regulation of humoral immune response (3); regulation of complement activation (23)
